Organism: Mus musculus
Source: Alliance of Genome Resources curated wild-type expression
Aspect: anatomical structure

Genes expressed here (1):
- Tgfb1 (transforming growth factor, beta 1): (TS28, immunohistochemistry) PMID:8119140

Further genes annotated to more specific terms (185):
Mmp2, Slc6a9, B3galt2, Defb50, Tgfb3, Drd5, Hcrtr1, Tmprss13, Cck, Wnt9a, Rnase1, Ptch2, Hpn, Wnt5a, Col1a2, Myc, Axin2, Erap1, Frzb, Celsr2, Pkd2l2, Ccr7, Fzd7, Thbs4, Col1a1,
Igfbp6, Ctnnb1, Tpp1, Rhoa, Ppm1g, St14, Esrrg, Mmp17, Gabra4, Wnt10a, Fzd6, Scn11a, Cacng4, Cd24a, Gsk3b, Plat, Casp12, Tgm4, Grik5, Cacna1c, Acvrl1, Lats2, Efemp2, Adipor2, Plau,
Capn7, Hoxa13, F2rl1, Notch1, Gria4, Prss12, Atp8a1, Dnmt3a, Uchl1, Gabbr1, Mapkapk2, Cacna2d3, Slc6a11, Mmp9, Gpr37, Ppm1f, Msmb, Cer1, F2r, Fzd8, Adcy7, Tgfb2, Dcn, Bdkrb1, Cxadr,
Acta2, Grk5, Sprr1a, Wnt6, Wnt7b, Slc9a6, Cdh1, Grm7, Sfrp1, Rgs5, Adgre5, Grm3, Cxcr3, S1pr4, Sema6c, Sstr1, Naip1, Ptpro, Slc18a1, Chst3, Sema5a, Gabrq, Plac8, Ppard, Ackr4,
Wif1, Adamts4, Ccr1l1, Mki67, Twsg1, Axin1, Gpr19, Wnt5b, Adam21, Rspo1, Pde1b, Atp6v0a4, Rgs4, Rspo4, Wnt4, Lrp5, Foxa1, Htr7, Adcy3, Rgs2, Avpr1a, Tgfbr1, Nkd1, Mapk8, Gabrp,
Tspo, Ar, Tmprss2, Slc7a8, Sfrp2, Lmo4, Krt8, Kdm1a, Scn9a, Rspo3, B3galt5, Avpr1b, B3galnt1, Htr2b, Ctsc, Gabra3, Wnt2, Ccrl2, Capn5, Ptger1, Sbp, Adamts5, Fzd10, B3gnt2, Lef1,
Wnt3a, Cldn6, Nkx3-1, Krt14, Fzd1, B3gnt3, Lmbr1, Lmbr1l, Ccr6, Gpr151, Dnmt1, Srd5a2, Ramp2, Wnt11, Chrna2, Tlr2, Pate14, Atp6v1f, Wnt10b, Axl, Adipor1, Trp63, Cacng3, Spink1, Mtmr2,
Adcy4, Faim2, Dnmt3b, Clca2, Mtmr1, Erg, Wnt16, Pbsn, Wnt2b, 9530002B09Rik

Structure: prostate gland lobe
Identifier: EMAPA:35712
Parent terms: part of prostate gland
Child terms with annotated genes: anterior prostate gland (168); dorsal prostate gland (40); lateral prostate gland (13); ventral prostate gland (62); prostate gland dorsolateral lobe (66)
